Neurotransmitter clearance
Homo sapiens, miEAA, miRPathDB Reactome mature

microRNAs (3):
- hsa-miR-5000-5p
- hsa-miR-6756-5p
- hsa-miR-6766-5p
